serine racemase activity
Pseudomonas aeruginosa PAO1, Gene Ontology annotations

Catalysis of the reaction: L-serine = D-serine.

Identifier: GO:0030378
Parent terms: is a amino-acid racemase activity
Aspect: molecular function
Evidence codes: IBA biological aspect of ancestor

Genes annotated directly (1):
- PA2683 (serine/threonine dehydratase): enables, IBA
